Organism: Mus musculus
Source: MSigDB 2026.2.Mm, Mammalian Phenotype Ontology

Members (21):
- Inhba (inhibin beta-A)
- Acvr2a (activin receptor IIA)
- Ghr (growth hormone receptor)
- Actb (actin, beta)
- Dnajc6 (DnaJ heat shock protein family (Hsp40) member C6)
- Otx1 (orthodenticle homeobox 1)
- Fhl5 (four and a half LIM domains 5)
- Nos3 (nitric oxide synthase 3, endothelial cell)
- Akap12 (A kinase anchor protein 12)
- Col1a1 (collagen, type I, alpha 1)
- Tnfaip3 (tumor necrosis factor, alpha-induced protein 3)
- Cd9 (CD9 antigen)
- Chd7 (chromodomain helicase DNA binding protein 7)
- Clspn (claspin)
- Kit (Kit proto-oncogene receptor tyrosine kinase)
- Ccdc157 (coiled-coil domain containing 157)
- Gnrh1 (gonadotropin releasing hormone 1)
- Alk (anaplastic lymphoma kinase)
- Ube2q1 (ubiquitin-conjugating enzyme E2Q family member 1)
- Lpin1 (lipin 1)
- Fshr (follicle stimulating hormone receptor)

Gene list: MP_DELAYED_FERTILITY
ability to produce live offspring occurring at a later than expected age
Exact source: MP:0002683
